Organism: Homo sapiens
Source: Probes & Drugs

Targets (4):
- CHRNA3 (cholinergic receptor nicotinic alpha 3 subunit): cellular pActivity 4.2
- CHRNB2 (cholinergic receptor nicotinic beta 2 subunit): biochemical pActivity 9.82
- CHRNB4 (cholinergic receptor nicotinic beta 4 subunit): cellular pActivity 4.2
- CHRNA4 (cholinergic receptor nicotinic alpha 4 subunit): biochemical pActivity 9.82

Compound: PD074698
